inner mitochondrial membrane organization
Homo sapiens, Harmonizome dataset GO Biological Process Annotations 2025

A process that is carried out at the cellular level which results in the assembly, arrangement of constituent parts, or disassembly of the mitochondrial inner membrane. (Gene Ontology, GO_0007007)

Link: http://amigo.geneontology.org/amigo/term/GO:0007007
Set type: biological process
Association: gene-biological process associations from curated gene annotations
Measurement: association by literature curation

Genes (39):
- MICOS10 (mitochondrial contact site and cristae organizing system subunit 10)
- TIMM10 (translocase of inner mitochondrial membrane 10)
- HSPA9 (heat shock protein family A (Hsp70) member 9)
- TIMM29 (translocase of inner mitochondrial membrane 29)
- COX18 (cytochrome c oxidase assembly factor COX18)
- UQCC3 (ubiquinol-cytochrome c reductase complex assembly factor 3)
- OXA1L (OXA1L mitochondrial inner membrane insertase)
- TIMM22 (translocase of inner mitochondrial membrane 22)
- APOOL (apolipoprotein O like)
- TOMM70 (translocase of outer mitochondrial membrane 70)
- TIMM8A (translocase of inner mitochondrial membrane 8A)
- MAIP1 (matrix AAA peptidase interacting protein 1)
- TIMM13 (translocase of inner mitochondrial membrane 13)
- CHCHD3 (coiled-coil-helix-coiled-coil-helix domain containing 3)
- TMEM11 (transmembrane protein 11)
- TIMM8B (translocase of inner mitochondrial membrane 8 homolog B)
- TIMM9 (translocase of inner mitochondrial membrane 9)
- ROMO1 (reactive oxygen species modulator 1)
- MTX2 (metaxin 2)
- DNAJC11 (DnaJ heat shock protein family (Hsp40) member C11)
- SLC25A46 (solute carrier family 25 member 46)
- IMMT (inner membrane mitochondrial protein)
- MED12 (mediator complex subunit 12)
- CIBAR1 (CBY1 interacting BAR domain containing 1)
- APOO (apolipoprotein O)
- MICOS13 (mitochondrial contact site and cristae organizing system subunit 13)
- BCS1L (BCS1 ubiquinol-cytochrome c reductase complex chaperone)
- TRMT10B (tRNA methyltransferase 10B)
- LETM1 (leucine zipper and EF-hand containing transmembrane protein 1)
- NDUFA13 (NADH:ubiquinone oxidoreductase subunit A13)
- TAFAZZIN (tafazzin, phospholipid-lysophospholipid transacylase)
- CHCHD6 (coiled-coil-helix-coiled-coil-helix domain containing 6)
- TMEM126A (transmembrane protein 126A)
- MTX1 (metaxin 1)
- TIMM10B (translocase of inner mitochondrial membrane 10B)
- SAMM50 (SAMM50 sorting and assembly machinery component)
- AGK (acylglycerol kinase)
- MTX3 (metaxin 3)
- GHITM (growth hormone inducible transmembrane protein)
